Set: hsa-miR-4797-5p
Species: Homo sapiens
Database: Harmonizome dataset TargetScan Predicted Conserved microRNA Targets
Link: http://www.targetscan.org/cgi-bin/targetscan/vert_70/targetscan.cgi?mirg=hsa-miR-4797-5p
Set type: microRNA
Association: target gene-microRNA associations predicted using conserved miRNA seed sequences
Measurement: association by computational motif search

Genes (317):
PALM2AKAP2, TBP, SLC25A36, TENM1, FLRT2, RBMS1, CLIC2, KLHL5, STEAP2, N4BP2, FRY, SERINC5, AKAP5, CPEB2, CIAO2A, PLG, KAT6A, DUSP14, PPP1R16B, JAG2, SMAD4, DSG1, EIF2B3, NXT2, DNM2,
MAP2, SLCO3A1, GNB2, CDKN1B, KIF5A, HOXC6, ZHX1, NCAM1, MEOX2, CELF1, KTN1, AKAP1, NOVA1, ACVR2A, SHROOM2, COL1A1, SLC8A1, ADK, TRAPPC4, SULF1, KCTD9, EREG, SLC5A3, ABCC5, PMEPA1,
PHF1, PPP1CB, YWHAB, TARP, KAZALD1, FAM133B, MYLIP, PCBP4, KLF12, HMGB1, GNB1, DPYSL2, TMCC3, HOXD9, DRD2, TGFBR3, ADRA1D, STAC, GRID1, KLF13, WNT5A, ACTN4, SP100, TRA2B, MEF2C,
TSPAN3, CLTC, HOXC8, HNRNPU, SEMA6B, EIF4E, RPS6KA6, CBFA2T2, TMEM121B, ZMIZ1, BNIP3L, XPR1, ARPP19, FBXO11, RC3H1, CHD5, ITGA5, ATP6V1B2, FBXO42, UBASH3B, BAZ2A, IGF1, ATXN7L1, SOX21, KLF3,
UBE2B, ARPC4, DCP2, PRDM2, USP15, LCORL, TBX15, MDC1, OSBPL11, GMNC, SHISAL1, SATB2, NSG1, SGCD, MIER3, FOXP1, SPOP, CSNK1D, DNAJC13, SLC34A2, B4GALT4, IFRD1, UNC5B, PDZD2, PCBP3,
SOCS3, KDM5B, MGAT3, CCNG2, LHX2, ADGRB2, PSKH1, NOS2, GAREM1, PLAG1, UNC13A, EPC2, EFNA2, SLC12A6, SPAST, ATOH7, ZFY, LRRC4B, HNRNPDL, RTN1, RAB3GAP2, ANKS1A, CREBL2, SKAP2, UBE2W,
UBE2K, SCAF8, ACLY, COL16A1, CFL1, FGF18, CAMKK2, PAX7, ANAPC16, RBM8A, ARHGAP10, RNF144A, AFF2, RXRG, BCL11B, USP37, IGBP1, ROBO2, AFF1, SYN2, VPS54, OSBPL10, DCUN1D4, RAPGEF6, CDH4,
SLC35F1, PPARGC1A, LINGO1, ATXN1L, CDH2, USP7, SYT4, CSMD2, SHISA6, NFYB, CADM3, SAP30L, ARHGAP36, HMGCS1, TIPARP, TSHZ3, EDEM1, SP5, LMO4, PTCHD1, RIC8B, SLC37A2, ESRRB, TANC2, ZNF740,
PPP1R9B, INCENP, SEPTIN9, FGFRL1, ZNF449, HCN1, NTNG1, FGFR1, GGCX, FAM131B, CHIC1, SPIRE2, PIK3CD, ERG, STOX2, UBE2L3, CREBBP, PAIP2B, PCSK2, ATXN1, DLGAP4, PDE2A, NR4A3, EYA4, STRN3,
KAT7, REEP5, SET, KAZN, THRB, NLGN2, MAP4K4, AGAP3, CCNY, GJC1, LNX2, RANBP10, GNAQ, SORL1, ELMOD2, CASKIN2, ADRB1, FOXJ3, ANK1, PRICKLE1, ENTPD7, FMR1, NEURL4, RUNDC3A, STRBP,
ZNF592, BACH2, ARL5A, HMGB3, SCD, STK4, PIP4P1, SP7, BRD4, CTNND2, CACUL1, RDH10, BAIAP2, KMT2A, ZBTB7C, NUCKS1, FGF9, ASIC1, NFIA, ATG7, PSME3, SYNGAP1, CREB1, GGA2, DDX3X,
BPTF, DCAF10, TBC1D30, KCTD16, MDGA2, CBLN1, RIMKLA, HCN4, BTG1, DUSP19, PTPN3, PRKCE, MBNL3, ONECUT2, NRP2, GSK3B, RAB11A, TNRC6C, E2F6, CCNT2, MAP3K2, ADAR, FRMPD4, BNC2, MAST3,
DSEL, ZNF652, C3orf70, NUFIP2, SYT11, ZFX, ITPRIPL2, KDSR, RAB3B, KCNN3, TMEM178B, MCTP2, ATOH8, FBXO10, RTL6, CREBRF, CNOT6L
